# GOMF_SHORT_CHAIN_FATTY_ACID_COA_LIGASE_ACTIVITY

Organism: Homo sapiens
Source: MSigDB 2026.2.Hs, GO molecular function

short-chain fatty acid-CoA ligase activity

Members (7):
- ACSM2A (acyl-CoA synthetase medium chain family member 2A)
- ACSM1 (acyl-CoA synthetase medium chain family member 1)
- ACSM3 (acyl-CoA synthetase medium chain family member 3)
- ACSS1 (acyl-CoA synthetase short chain family member 1)
- ACSS3 (acyl-CoA synthetase short chain family member 3)
- ACSS2 (acyl-CoA synthetase short chain family member 2)
- ACSM2B (acyl-CoA synthetase medium chain family member 2B)

Exact source: GO:0031955
